developmental and epileptic encephalopathy 66
Rattus norvegicus, Alliance of Genome Resources disease annotations

A developmental and epileptic encephalopathy characterized by onset in the first days or weeks of life of seizures, global developmental delay with hypotonia, behavioral abnormalities, and dysmorphic features or ophthalmologic defects that has material basis in heterozygous mutation in the PACS2 gene on chromosome 14q32.

Identifier: DOID:0080446
Synonyms: DEE66; early infantile epileptic encephalopathy 66; EIEE66; PACS2-RELATED CONDITION
Parent terms: is a early infantile epileptic encephalopathy; is a autosomal dominant disease; is a developmental and epileptic encephalopathy
Evidence codes: IEA electronic annotation

Associated genes (1):
- Pacs2 (phosphofurin acidic cluster sorting protein 2): implicated via orthology, IEA based on PACS2 (Hsa)
